# PMC4521181-oncsis201520x8.pdf-106-THAP10 THAP10

Organism: Homo sapiens
Source: Enrichr library Rummagene transcription factors
Set type: gene sets mined from supplementary tables of open-access papers
Resource: https://rummagene.com/

Genes (78):
- HEATR5A (HEAT repeat containing 5A)
- SMG9 (SMG9 nonsense mediated mRNA decay factor)
- DUS3L (dihydrouridine synthase 3 like)
- GPR156 (G protein-coupled receptor 156)
- GYPE (glycophorin E (MNS blood group))
- TMLHE (trimethyllysine hydroxylase, epsilon)
- CEP152 (centrosomal protein 152)
- BOD1L2 (biorientation of chromosomes in cell division 1 like 2)
- CD200 (CD200 molecule)
- AKAP8L (A-kinase anchoring protein 8 like)
- CYP2W1 (cytochrome P450 family 2 subfamily W member 1)
- OAS2 (2'-5'-oligoadenylate synthetase 2)
- FOXJ1 (forkhead box J1)
- AHNAK2 (AHNAK nucleoprotein 2)
- PANX3 (pannexin 3)
- ANKRD52 (ankyrin repeat domain 52)
- SNRPD1 (small nuclear ribonucleoprotein D1 polypeptide)
- CYB5D2 (cytochrome b5 domain containing 2)
- GYPA (glycophorin A (MNS blood group))
- KLHL4 (kelch like family member 4)
- IDE (insulin degrading enzyme)
- BANF1 (barrier to autointegration nuclear assembly factor 1)
- TTLL6 (tubulin tyrosine ligase like 6)
- ATP1B1 (ATPase Na+/K+ transporting subunit beta 1)
- AFF2 (ALF transcription elongation factor 2)
- NOBOX (NOBOX oogenesis homeobox)
- HDHD2 (haloacid dehalogenase like hydrolase domain containing 2)
- GPR174 (G protein-coupled receptor 174)
- PAK5 (p21 (RAC1) activated kinase 5)
- GARIN4 (golgi associated RAB2 interactor family member 4)
- WRAP53 (WD repeat containing antisense to TP53)
- CYP2U1 (cytochrome P450 family 2 subfamily U member 1)
- CAB39L (calcium binding protein 39 like)
- BOD1 (biorientation of chromosomes in cell division 1)
- PEF1 (penta-EF-hand domain containing 1)
- PPT1 (palmitoyl-protein thioesterase 1)
- DRAP1 (DR1 associated protein 1)
- NMNAT3 (nicotinamide nucleotide adenylyltransferase 3)
- BMAL1 (basic helix-loop-helix ARNT like 1)
- ZHX3 (zinc fingers and homeoboxes 3)
- CHGB (chromogranin B)
- GCNT1 (glucosaminyl (N-acetyl) transferase 1)
- SPARCL1 (SPARC like 1)
- USP51 (ubiquitin specific peptidase 51)
- COL19A1 (collagen type XIX alpha 1 chain)
- DRC12 (dynein regulatory complex subunit 12 homolog)
- POLR3F (RNA polymerase III subunit F)
- ATP6V0D2 (ATPase H+ transporting V0 subunit d2)
- ANAPC11 (anaphase promoting complex subunit 11)
- RFTN1 (raftlin, lipid raft linker 1)
- CRELD2 (CRELD disulfide isomerase 2)
- RBM24 (RNA binding motif protein 24)
- L3MBTL1 (L3MBTL histone methyl-lysine binding protein 1)
- CFHR2 (complement factor H related 2)
- PON3 (paraoxonase 3)
- LMO1 (LIM domain only 1)
- CFHR1 (complement factor H related 1)
- PKHD1 (PKHD1 ciliary IPT domain containing fibrocystin/polyductin)
- ARF1 (ARF GTPase 1)
- HEATR3 (HEAT repeat containing 3)
- TBXT (T-box transcription factor T)
- MRAS (muscle RAS oncogene homolog)
- SCAPER (S-phase cyclin A associated protein in the ER)
- RHBDL1 (rhomboid like 1)
- PTPRT (protein tyrosine phosphatase receptor type T)
- TNFRSF13C (TNF receptor superfamily member 13C)
- JCHAIN (joining chain of multimeric IgA and IgM)
- GTF2I (general transcription factor IIi)
- NEDD9 (neural precursor cell expressed, developmentally down-regulated 9)
- RIMOC1 (RAB7A interacting MON1-CCZ1 complex subunit 1)
- LPP (LIM domain containing preferred translocation partner in lipoma)
- ADAMTS20 (ADAM metallopeptidase with thrombospondin type 1 motif 20)
- HBEGF (heparin binding EGF like growth factor)
- GYPB (glycophorin B (MNS blood group))
- RAB3IL1 (RAB3A interacting protein like 1)
- TAF1C (TATA-box binding protein associated factor, RNA polymerase I subunit C)
- CYLD (CYLD lysine 63 deubiquitinase)
- KRT15 (keratin 15)

Study: PMC4521181
